S100A2 (Homo sapiens): relations recorded in MSigDB transcription factor motif sets

S100A2 has its expression controlled by BACH2; CEBPA; JUN; NFE2; REPIN1; TCF12; ZEB1.